Organism: Homo sapiens
Source: Harmonizome
Gene-disease associations curated from genetic association studies

substrate activity of udp-glucuronosyltransferase: UGT1A3
  disease cluster belonging to disease group normalvariation (Genetic Association Database)
blood tacrolimus concentrations: ABCB1, CYP3A5
  disease cluster belonging to disease group pharmacogenomic (Genetic Association Database)
memory disorders; mercury poisoning, nervous system; occupational diseases: SLC6A4
  disease cluster belonging to disease group neurological (Genetic Association Database)
platelet monoamine oxidase b activity: MAOB
  disease cluster belonging to disease group other (Genetic Association Database)
acute coronary syndrome; osteoporosis: LEPR, TNF
  disease cluster belonging to disease group cardiovascular (Genetic Association Database)
alcoholism; marijuana abuse; substance-related disorders: DRD2
  disease cluster belonging to disease group chemdependency (Genetic Association Database)
breast neoplasms; colonic neoplasms; neoplasms; prostatic neoplasms: CHEK2
  disease cluster belonging to disease group cancer (Genetic Association Database)
familial atypical progressive supranuclear palsy: MAPT
  disease cluster belonging to disease group neurological (Genetic Association Database)
behcet syndrome; retinal vasculitis: PTPN22
  disease cluster belonging to disease group immune (Genetic Association Database)
albuminuria; amyloidosis, familial; familial mediterranean fever: MEFV
  disease cluster belonging to disease group unknown (Genetic Association Database)
cholesterol, ldl; insulin resistance: CYBA
  disease cluster belonging to disease group metabolic (Genetic Association Database)
colorectal cancer; colon polyps: MUTYH, PTGS1, PTGS2
  disease cluster belonging to disease group cancer (Genetic Association Database)
factor xi deficiency.: F9
  OMIM mapping confirmed by DO. [SN]. (Human Disease Ontology, DOID_2229)
higher n-acetylation activity: NAT1
  disease cluster belonging to disease group other (Genetic Association Database)
drug-induced liver injury; latent tuberculosis: CES1, CES1P1, CES2
  disease cluster belonging to disease group unknown (Genetic Association Database)
cholesterol, hdl; atherosclerosis, coronary: ABCA1
  disease cluster belonging to disease group metabolic (Genetic Association Database)
bronchopulmonary dysplasia; respiratory distress syndrome, neonatal: SFTPB, SFTPC
  disease cluster belonging to disease group unknown (Genetic Association Database)
skin cancer; squamous cell carcinoma: ADH1C, ERCC2
  disease cluster belonging to disease group cancer (Genetic Association Database)
birth weight; prenatal exposure delayed effects: COMT, GSTM1, GSTT1, MTHFR
  disease cluster belonging to disease group metabolic (Genetic Association Database)
body mass; hemoglobin a(1c): CAPN10
  disease cluster belonging to disease group metabolic (Genetic Association Database)
breast and lung cancer: CYP1B1
  disease cluster belonging to disease group cancer (Genetic Association Database)
otitis media; otitis media with effusion; recurrence: MUC2, MUC5AC, MUC5B
  disease cluster belonging to disease group unknown (Genetic Association Database)
aids-related opportunistic infections; drug hypersensitivity; pneumonia, pneumocystis: HLA-DRB1, HSPA1L, LTA, TNF
  disease cluster belonging to disease group infection (Genetic Association Database)
acute lymphocytic leukemia; leukemia, myeloid, acute; leukemias, acute myeloblastic; precursor cell lymphoblastic leukemia-lymphoma; recurrence: NOD2
  disease cluster belonging to disease group unknown (Genetic Association Database)
adiposity and abdominal obesity: ADRA2A, LPL, NR3C1
  disease cluster belonging to disease group metabolic (Genetic Association Database)
dementia; disease susceptibility: APOE
  disease cluster belonging to disease group psych (Genetic Association Database)
diabetes mellitus, type 2; hypertension; hypotension; insulin resistance: RETN
  disease cluster belonging to disease group metabolic (Genetic Association Database)
melanoma; neoplasm metastasis: CTLA4, GNAS
  disease cluster belonging to disease group cancer (Genetic Association Database)
brain activity: HTR3A
  disease cluster belonging to disease group neurological (Genetic Association Database)
polymyalgia rheumatica; thyroid neoplasms: NAT2
  disease cluster belonging to disease group cancer (Genetic Association Database)

Collection: GAD Gene-Disease Associations
